# Werner syndrome

Organism: Caenorhabditis elegans
Source: Alliance of Genome Resources disease annotations
Evidence codes: IEA electronic annotation; IMP mutant phenotype

A progeroid syndrome characterized by premature aging and age-related phenotypes such as atherosclerosis, arteriosclerosis, cataracts, osteoporosis, soft tissue calcification, premature thinning, graying, and loss of hair, as well as a high incidence of some types of cancers and that has material basis in mutations in the WRN gene, on chromosome 8.

Associated genes (10):
- dna-2 (DNA replication ATP-dependent helicase/nuclease DNA2): implicated via orthology, IEA based on DNA2 (Sce)
- him-6 (RecQ-like DNA helicase blm-1): implicated via orthology, IEA based on SGS1 (Sce)
- ifa-1 (Intermediate filament protein A;Intermediate filament protein ifa-1): implicated via orthology, IEA based on LMNA (Hsa)
- ifa-3 (Intermediate filament protein ifa-3): implicated via orthology, IEA based on LMNA (Hsa)
- ifb-2 (Intermediate filament protein ifb-2): implicated via orthology, IEA based on LMNA (Hsa)
- ifc-1 (Intermediate filament protein ifc-1): implicated via orthology, IEA based on LMNA (Hsa)
- lmn-1 (Lamin-1): implicated via orthology, IEA based on LMNA (Hsa)
- mir-124 (ncRNA): implicated, IMP (n4255) PMID:23075628; IMP PMID:23075628
- mua-6 (Intermediate filament protein ifa-2): implicated via orthology, IEA based on LMNA (Hsa)
- wrn-1 (ATP-dependent helicase wrn-1): implicated, IMP PMID:23075628; IMP (gk99) PMID:20062519; IMP PMID:15115755 | implicated via orthology, IEA based on WRN (Hsa), Wrn (Mmu), wrn (Dre)

Identifier: DOID:5688
Synonyms: adult premature ageing syndrome; adult premature aging syndrome; adult progeria; Werner's syndrome; Werners syndrome; WRN
Parent terms: is a autosomal recessive disease; is a progeroid syndrome; is a Premature Aging; is a DNA Repair-Deficiency Disorders
